# ZNF41 (zinc finger protein 41)

Organism: Homo sapiens
Source: GTRD 20.06
Method: at least one ChIP-seq meta-cluster of the factor in the promoter, -1000 to +100 bp from the transcription start site

Bound genes (275):
AC004160.1 AC010761.6 AC011497.1 AC012313.9 AC015795.1 AC026367.2 AC068987.3 AC079336.3 ADAP2 AF233439.2 AIDA AK2 AK5 AKAP1 AL031651.2 AL034546.1 AL355102.1 AL358472.4 AL358933.1 AL360181.4 AL391863.2 AL590093.1 AOC1 AP002433.1 AREL1
ARHGEF1 ATP2B4 ATXN7L1 AZIN2 BCL7A BIRC6 BRME1 BROX CACNA1A CADPS CARD8 CARD8-AS1 CASTOR3P CCM2 CD63 CDC14A CDHR3 CDKN2C CFAP74 CHEK2P2 CHRM3 CIAO2A CMARR COA1 COL14A1
COL4A5 COL4A6 COP1 CTSA CTSK CYP17A1 DAB1 DCLK1 DDX11 DDX23 DIPK2A DR1 DST DSTYK DTD1 DTWD1 DUSP15 EFCAB7 EFNA5 EIF4EBP2 ENSG00000204860 ENSG00000215156 ENSG00000215158 ENSG00000224727 ENSG00000225671
ENSG00000227436 ENSG00000228638 ENSG00000229539 ENSG00000230021 ENSG00000230997 ENSG00000231265 ENSG00000233639 ENSG00000234690 ENSG00000236277 ENSG00000249593 ENSG00000249947 ENSG00000251111 ENSG00000253364 ENSG00000258956 ENSG00000259522 ENSG00000259675 ENSG00000263963 ENSG00000274430 ENSG00000276784 ENSG00000280177 ENSG00000282996 ENSG00000283525 EPCAM EXOC7 EXTL3
FAF1 FAM227B FCGRT FCRLA FMN1 FRAS1 G2E3 GAS7 GFY GLA GNA15-DT GNG4 GPR85 GRAMD1B GRIP1 GSTCD HCG20 HDAC5 HEXD HMBOX1 HNRNPH2 IFT46 IGF1R IMPDH1 INTS12
INTS14 INTS9 IPO4 IQCF4P IQSEC1 ITGB3BP ITPR1 ITPR1-DT JCAD JPX KDR KIAA1217 KRT40 LINC01224 LINC01739 LINC02547 LIPE LMF1 LOC100421330 LOC105369885 LOC105369995 LOC105370769 LRRC40 LRRC41 MAPK8IP3
MDGA1 MECOM MICB MIR1302-3 MIR5687 MIR888 MIR99AHG MPV17L2P1 MTCO3P12 MTND5P11 MUTYH NCLN NDUFB2 NEURL2 NFIA NFIC NORAD NSL1 OMA1 PA2G4 PANK2 PARVA PCLAF PDCD4 PDGFD
PIGL PLD2 PMS2P4 PNLDC1 POLR1A POMT2 PPP1R1A PRKAG2-AS2 PROCA1 PSG4 PSMD2 PTCD3 QTMAN R3HCC1 RABGAP1L RABGAP1L-AS1 RABGAP1L-DT RALGAPA2 RANGAP1 RBFOX3 RBMS3 RBMS3-AS3 RFX7 RIOK3 RNA5SP194
RNF44 RNU6ATAC34P RPA3 RPL13AP16 RPL9P32 RSPH3 RUNDC3A S100A3 S100A4 SCAF8 SCGB1D2 SDCCAG8 SEC14L1 SEC22B SEPTIN7 SEPTIN7-DT SERBP1 SF3B5 SHISA3 SLC11A2 SLC16A9 SLC24A1 SLC25A24 SLC27A5 SLC35B1
SLC39A1 SLFNL1 SMIM26 SNX1 SOX2-OT SPTSSB SRSF11 ST6GALNAC4 STAG3L4 STXBP5L SUCLG1 SYCP2L SYNPO2 TAGAP-AS1 TARS2 TATDN3 TBP TCF7L2 TEF TEFM THSD4 TIPE3 TLCD1 TLE6 TMEM62
TMT1B TPD52 TRDMT1 TRIP4 TTLL9 U2AF2 U2SURP U2SURP-AS1 UBE2M UBXN7-AS1 UCK1 UTP6 WDR11 WDR11-DT XPNPEP1 Y_RNA ZBTB11 ZDHHC19 ZNF155 ZNF221 ZNF354B ZNF391 ZNF609 ZNF765 ZSCAN16-AS1
